establishment of mitochondrion localization, microtubule-mediated
Mus musculus, Gene Ontology annotations

The directed movement of the mitochondrion to a specific location, by a process involving microtubules.

Identifier: GO:0034643
Synonyms: establishment of mitochondrion localisation, microtubule-mediated; microtubule-mediated mitochondrion localization; mitochondrial localization, microtubule-mediated
Parent terms: is a microtubule-based movement; is a establishment of mitochondrion localization
Child terms with annotated genes: mitochondrion transport along microtubule (32)
Aspect: biological process
Evidence codes: IEA electronic annotation

Genes annotated directly (2):
- Rhot1 (ras homolog family member T1): involved in, IEA
- Rhot2 (ras homolog family member T2): involved in, IEA

Further genes annotated to more specific terms (30):
- Actr10 (ARP10 actin-related protein 10)
- Agbl4 (ATP/GTP binding protein-like 4)
- Agtpbp1 (ATP/GTP binding protein 1)
- Armc10 (armadillo repeat containing 10)
- Armcx1 (armadillo repeat containing, X-linked 1)
- Armcx2 (armadillo repeat containing, X-linked 2)
- Armcx3 (armadillo repeat containing, X-linked 3)
- Armcx6 (armadillo repeat containing, X-linked 6)
- Hdac6 (histone deacetylase 6)
- Hif1a (hypoxia inducible factor 1, alpha subunit)
- Hsbp1 (heat shock factor binding protein 1)
- Kif1b (kinesin family member 1B)
- Kif5a (kinesin family member 5A)
- Kif5b (kinesin family member 5B)
- Kif5c (kinesin family member 5C)
- Kifbp (kinesin family binding protein)
- Kifc2 (kinesin family member C2)
- Map1b (microtubule-associated protein 1B)
- Map6 (microtubule-associated protein 6)
- Mapt (microtubule-associated protein tau)
- Mgarp (mitochondria localized glutamic acid rich protein)
- Nefh (neurofilament, heavy polypeptide)
- Nefl (neurofilament, light polypeptide)
- Spast (spastin)
- Sybu (syntabulin (syntaxin-interacting))
- Trak1 (trafficking protein, kinesin binding 1)
- Trak2 (trafficking protein, kinesin binding 2)
- Ubb (ubiquitin B)
- Uchl1 (ubiquitin carboxy-terminal hydrolase L1)
- Wasf1 (WASP family, member 1)
